Organism: Sus scrofa
Source: Gene Ontology annotations
Aspect: molecular function
Evidence codes: IEA electronic annotation

Genes annotated directly: enables, IEA (6):
DNPH1 MAN2A2 NEIL1 NEIL2 NEIL3 UNG

Further genes annotated to more specific terms (19):
OARD1 DCTD SARM1 ADPRS MUTYH ADPRH MPG SIRAL1 NTHL1 QNG1 BST1 CD38 OGG1 MACROD1 MACROD2 MBD4 TDG SMUG1 ADPRHL1

GO term: hydrolase activity, hydrolyzing N-glycosyl compounds
Catalysis of the hydrolysis of any N-glycosyl bond.
Identifier: GO:0016799
Parent terms: is a hydrolase activity, acting on glycosyl bonds
Child terms with annotated genes: ADP-ribosylarginine-[protein] hydrolase activity (2); NAD+ nucleosidase activity (2); purine nucleosidase activity (1); DNA N-glycosylase activity (11); NADP+ nucleosidase activity (1); NAD+ nucleosidase activity, cyclic ADP-ribose generating (3); 5-hydroxymethyl-dUMP N-hydrolase activity (2); ADP-ribosylserine-[protein] hydrolase activity (1); ADP-ribosylglutamate-[protein] hydrolase activity (3)
